# hermaphrodite sex myoblast

Organism: Caenorhabditis elegans
Source: Alliance of Genome Resources curated wild-type expression

Hermaphrodite-specific blast cell which divides to product muscle cell.

Genes expressed here (1):
- lin-39 (Homeobox protein lin-39): (Nematoda Life Stage, in situ reporter) PMID:16412617

Identifier: WBbt:0008605
Parent terms: is a sex myoblast
